Organism: Canis lupus familiaris
Source: Gene Ontology annotations
Aspect: biological process
Evidence codes: IEA electronic annotation; ISS sequence or structural similarity

Genes annotated directly (1):
- TFAP2B (transcription factor AP-2 beta): involved in, IEA; ISS

Genes annotated directly: involved in, IEA (5):
- FOXH1 (forkhead box H1)
- JAG1 (jagged canonical Notch ligand 1)
- PDGFRB (platelet derived growth factor receptor beta)
- TBX2 (T-box transcription factor 2)
- TGFBR2 (transforming growth factor beta receptor 2)

Further genes annotated to more specific terms (9):
BMPR1A DLL4 EFEMP2 ENG HEY2 MYLK PROX1 SOX4 TGFB2

GO term: aorta morphogenesis
The process in which the anatomical structures of an aorta are generated and organized. An aorta is an artery that carries blood from the heart to other parts of the body.
Identifier: GO:0035909
Parent terms: is a artery morphogenesis; part of aorta development
Child terms with annotated genes: ascending aorta morphogenesis (3); dorsal aorta morphogenesis (4); aorta smooth muscle tissue morphogenesis (3)
